Organism: Homo sapiens
Source: Harmonizome dataset DrugBank Drug Targets
Set type: drug
Association: protein-drug associations by manual literature curation
Measurement: association by literature curation

Genes (8):
CYP2C9, CYP2D6, CYP3A4, OPRD1, OPRK1, OPRM1, PTGS1, UGT1A9

Gene list: Hydromorphone
A morphinane alkaloid that has formula C17H19NO3. (Chemical Entities of Biological Interest Ontology, CHEBI_5790)
Link: http://www.drugbank.ca/drugs/DB00327
